Gene set: TG(16:0/20:3n6/18:0)
Species: Homo sapiens
Database: Harmonizome dataset HMDB Metabolites of Enzymes
Link: http://www.hmdb.ca/metabolites/HMDB44334
Set type: metabolite
Association: protein-metabolite associations by manual literature curation
Measurement: association by literature curation

Genes (34):
PLB1, MOGAT2, APOA5, PNPLA4, CES1, DGAT2, LIPA, MOGAT1, APOE, SLC27A1, APOC3, APOA1, CPT2, PNLIPRP2, APOA4, APOB, PNLIPRP1, CPT1B, CETP, LIPE, CPT1A, P4HB, CD36, PNPLA3, LIPF,
LIPC, MOGAT3, PNLIP, LPL, MTTP, CEL, LIPG, DGAT1, MGLL
